Gene set: PMC6601209 F1
Species: Homo sapiens
Database: Enrichr library PFOCR Pathways 2023
Study: PMC6601209
Set type: genes read from a pathway figure of a published paper
Resource: https://pfocr.wikipathways.org/

Genes (19):
GALNT16 GALNT4 GALNT3 GALNT5 GALNT7 GALNT10 GALNT8 GALNT14 GALNT12 C1GALT1 GALNT9 GALNT11 GALNT1 ATL1 GALNT2 GALNT13 GALNT18 GALNT15 GALNT17
